POLA1 (DNA polymerase alpha 1, catalytic subunit)
Homo sapiens, ChIP-Atlas target genes

Method: ChIP-seq peaks within 1 kb of the transcription start site, averaged over public experiments; at most 1,000 genes are listed

Genes ranked by mean peak score (284):
CRYBB2 PAXBP1 LGR6 KCNIP4 BAIAP2L2 YJU2 MAP3K12 ZMYM3 CYSLTR2 CMSS1 TNRC6A SPDYE14 SPDYE10 SLITRK3 CST9 KRTAP9-6 SOX5 COL6A1 RHOC ELAVL2 NAV3 CPLX2 TYR WT1 PHYH
MECOM MDGA1 STX6 PLA2G7 KCNH2 HOXB13 ALOX12B SLC35F3 RHOBTB2 ERAP1 ILF2 CRACR2A RAPGEF2 SHOX2 DACH1 BCL9 PRDM6 CSAG3 CABIN1 KDELR1 KNL1 DNAJA4 GDF5 WHRN RICTOR
CCDC66 ELAPOR1 CFAP276 RPL26 CASC3 SNX16 ELMOD1 GPR85 GBA1 SPATA13 RAPH1 RPAP3 CFAP418 LIMD1 ADGRG1 DCT USP17L7 LDB2 GOLGA6L6 H4C8 ZNF462 INTS5 NDP TRPV1 RABGAP1L
WBP4 ELF1 SLCO2A1 HECW2 H2BC8 H2AC8 TMEM132B SYT8 ATAD3C RNASE4 ANG FCHSD2 GABRA2 SERPINB7 BTN3A3 IGSF5 GABRA4 CCN1 PABPC5 MEIS3 ZNF697 IGFL2 HMGN4 EPHX2 CACNG2
FAIM RD3 PSG8 LOC102723623 GOLGA6L22 QRFPR CELF2 KCNIP3 OPTN CCDC3 KCNH7 KCNAB2 PRMT8 CEACAM4 HOXC8 NPAS3 SMG6 IL1R2 BASP1 LOC100132202 IL1RAPL1 ARAP3 BRWD3 KLK14 NOMO2
POLR3E AIFM2 TFAP4 NDUFS7 IL17REL PDE4B BECN2 OR1F1 PTPRD PSMA8 CXXC4 TRPC5 RTL4 NOS1 GOLGA6L1 FOXN1 CACNG7 PPP2R2C ARHGAP6 SLITRK5 OR10G9 SST SACM1L SPRY3 FAM241A
KCNIP1 WNT9B HMGA2 IQCJ-SCHIP1 IQCJ CHD4 USP17L3 UGT3A2 LCE1C SCML4 CELF4 NTF3 KLHL32 TMEM100 OBSL1 MAX INHA FAAP20 THAP10 LRRC49 BRINP3 VOPP1 BCL6 SMOC1 GCM2
HMOX1 AXL ZFP14 ARHGAP24 ZSWIM2 TP53I3 CLEC12B GRAMD1B LUZP2 MAP3K13 CCDC146 LCK DAB2 GABRA3 TAC4 RYR3 DGKB SLC16A9 TCEA3 ARAP1 MTAP SLC7A3 BCL7A PDE1A FLI1
KIAA0319 NPEPL1 RUNDC3B RBFOX3 PAX3 ZBTB20 HAPLN1 LTA4H MSRB2 GCNT2 VN1R4 SERPINA11 TRPA1 SHROOM2 EIF4G1 LIMS1 ACTN2 SLC6A6 SLC44A5 CLEC16A TAOK3 SLITRK2 KRTAP23-1 APOBEC1 TNR
MAMLD1 LCE4A GDA CDKN2A H2BC13 H2AC13 ZDHHC15 BMP1 CAPSL ATP2B4 NDUFS3 KBTBD4 SLC17A4 OR1N2 CSF1 MOGS MTRNR2L8 TMEM255B ALOXE3 ZNF432 SEMA6D KGD4 CSF2RB OR10D3 WNT5A
OGFRL1 FGF13 MAP1S NBL1 CPVL COLQ CHN2 EPHA10 NCR3 IL2RB HSPA6 H3C6 SLC9A4 CACNG3 USP17L1 SEMA3A TSC22D4 WNT10B GHR TNFSF15 ARK2C LOC645202 CPED1 MEIS2 CLRN1
RFTN2 PCSK1N DMD CCKBR MTRNR2L2 FYB2 PPFIBP2 LSAMP GRIK1
